Gene signatures from one study
Organism: Mus musculus
Source: MSigDB 2026.2.Mm, chemical and genetic perturbations
Publication: Mikkelsen TS et al., PMID 17603471
Datasets: GSE12241

We report the application of single-molecule-based sequencing technology for high-throughput profiling of histone modifications in mammalian cells. By obtaining over four billion bases of sequence from chromatin immunoprecipitated DNA, we generated genome-wide chromatin-state maps of mouse embryonic stem cells, neural progenitor cells and embryonic fibroblasts. We find that lysine 4 and lysine 27 trimethylation effectively discriminates genes that are expressed, poised for expression, or stably repressed, and therefore reflect cell state and lineage potential. Lysine 36 trimethylation marks primary coding and non-coding transcripts, facilitating gene annotation. Trimethylation of lysine 9 and lysine 20 is detected at satellite, telomeric and active long-terminal repeats, and can spread into proximal unique sequences. Lysine 4 and lysine 9 trimethylation marks imprinting control regions. Finally, we show that chromatin state can be read in an allele-specific manner by using single nucleotide polymorphisms. This study provides a framework for the application of comprehensive chromatin profiling towards characterization of diverse mammalian cell populations.

MIKKELSEN_ES_HCP_WITH_H3K27ME3
Genes with high-CpG-density promoters (HCP) bearing histone H3 K27 trimethylation mark (H327me3) in embryonic stem cells (ES). Source: Table 4S: Class=HCP & ESC state=K27.
41 genes: Slitrk3, Hoxd8, Otop3, Insrr, Tfap2b, Kcnd3, Tdrd1, Hoxd4, Pcdhb17, Nr2f2, Tbx5, Slc15a3, Pcdhb15, Phox2b, Hoxd12, Mpped1, Hoxa3, Pcdhb19, Pcdha2, Kcns1, Neto1, Pcdha3, Pcdhb20, Prdm8, Kcnip1, Adcyap1, Pcdha10, Tal1, Hba-x, Pcdhb21, Pcdhb22, Deup1, Elovl3, Dcc, Lypd4, Ntm, Cacna1e, Arx, Nr2f1, Zfp804a, Alox12b

MIKKELSEN_ES_HCP_WITH_H3_UNMETHYLATED
Genes with high-CpG-density promoters (HCP) without H3 methylation marks at K4 and K27 in embryonic stem cells (ES). Source: Table 4S: Class=HCP & ESC state=None.
72 genes: 1700018B24Rik, 1700020N01Rik, 4921504E06Rik, Abcc9, Adam1a, Ahrr, Asz1, Bahcc1, Brdt, Cacng2, Camk2a, Ccdc110, Ces5a, Cnga4, Cryga, Dmrtc1a, Dnajb8, Dpep3, Dusp13b, Edar, Fgf6, Fscn2, Fxyd2, Gigyf1, Golga7b, Il20rb, Jph2, Krt26, Krt27, Ly6k, Lypd2, Mfap2, Mgat4d, Nos1, Nscme3l, Olfm3, Palmd, Pcdha8, Pcdhb10, Pcdhb18, Pcdhb4, Pdha2, Piwil1, Plce1, Psd3, Rasgrp3, Rbm28, Rcvrn, Rho, Riiad1, Rph3a, Sh3d19, Slc26a5, Slc2a9, Slitrk2, Spire1, Sst, Sstr2, Syp, Tbx22, Tex101, Tex11, Tex13b, Tmem174, Tnfrsf9, Trmt2b, Trpc3, Trpm1, Tssk2, Zdhhc25, Zfp943, Zfp959

MIKKELSEN_ES_ICP_WITH_H3K27ME3
Genes with intermediate-CpG-density promoters (ICP) bearing histone H3 K27 trimethylation mark (H3K27me3) in embryonic stem cells (ES). Source: Table 4S: Class=ICP & ESC state=K27.
43 genes: Adcy6, Akp3, Calcb, Cfap57, Chst1, Cnn1, Col24a1, Cplx3, Cyp8b1, Dusp8, Fxyd7, Hoatz, Hpca, Kcng4, Kcnj9, Lep, Lrrc4b, Lrrtm3, Mc3r, Myh11, Mzb1, Neurl3, Nkx2-6, Optc, Parvg, Pcdhb13, Pde6b, Plekhg4, Pou6f1, Prss16, Rnf112, Rtbdn, Sftpc, Th, Tlr9, Tmem255a, Tnf, Tnnc2, Upk3a, Uts2r, Xirp1, Zeb2, Zic4

MIKKELSEN_ES_ICP_WITH_H3K4ME3
Genes with intermediate-CpG-density (ICP) promoters bearing histone H3 K4 trimethylation mark (H3K4me3) in embryonic stem cells (ES). Source: Table 4S: Class=ICP & ESC state=K4.
767 genes: 2310030G06Rik, 2410137M14Rik, 2810408A11Rik, 4833420G17Rik, 4930550C14Rik, 4933428G20Rik, A2m, A430033K04Rik, Aadat, Aass, Abca8b, Abcc6, Abcd2, Abhd14b, Abi3, Acp3, Acsbg3, Acsl5, Actn3, Actr6, Acy1, Adal, Adam18, Adamts4, Add3, Adhfe1, Adipor2, Adm2, Adprhl1, Agmat, Agpat4, AI429214, AI467606, Ak1, Akap6, Akap7, Akr1b10, Akr1e1, Aldh1l1, Aldoc, Alg3, Alkbh8, Aloxe3, Alpk3, Amh, Ank2, Ank3, Anxa3, Aox1, Apobec3, Apof, Apool, Arhgap18, Arhgap30, Arhgap45, Arhgap8, Arhgef15, Arhgef9, Armc3, Armh4, Asb15, Asb7, Asprv1, Atcay, Atg4a, Atosa, Atp5mc1, Atp6v1g2, Atxn7l1, AW209491, AW551984, Axl, Aym1, B230217C12Rik, Bak1, Bbs1, BC016579, BC025920, BC048507, Bcl2l2, Bivm, Blzf1, Bmerb1, Bpgm, Brsk1, Bst1, C1qtnf1, C1qtnf5, Cacng1, Calcoco2, Cald1, Calhm2, Calhm5, Camk1, Capn1, Car3, Car9, Casq1, Cbln3, Ccdc141, Ccdc160, Ccdc28b, Ccdc39, Ccdc65, Ccdc68, Ccdc77, Ccdc93, Cd247, Cd38, Cd3e, Cd99l2, Cda, Cdc42ep5, Cdh15, Celf3, Cend1, Cfap52, Cfap91, Cfc1, Chac2, Chm, Chrna9, Chrnb4, Chrng, Clcn5, Cldn14, Cldn9, Cldnd2, Clec2d, Clic1, Cmklr1, Cmklr2, Cnksr1, Cnpy4, Col1a1, Col4a5, Col5a3, Col7a1, Cox6b2, Cpq, Cpsf4l, Cpt1b, Cpt1c, Cripto, Crispld1, Crocc, Crygn, Cryzl2, Csrnp3, Cstpp1, Ctnnd1, Ctns, Ctso, Ctu1, Cul4b, Cutal, Cwf19l2, Cxcl1, Cxcl2, Cyb5r2, Cyct, Cyp2d22, Cyp2j13, Cyp2j9, Cyyr1, D630039A03Rik, D6Wsu163e, Dapp1, Dcaf4, Dclre1a, Dclre1c, Ddx60, Decr2, Def6, Dennd2b, Dennd2c, Dgkb, Dglucy, Dlg4, Dnah2, Dnai3, Dnajc12, Dnajc4, Dnali1, Dnase1l1, Dock9, Dok2, Dpp7, Dppa2, Dppa3, Dppa4, Drc3, Dusp19, Dync2li1, Dynlrb2, Dynlt3, Dynlt4, E230025N22Rik, Ech1, Echdc3, Efcab12, Efhb, Egfl6, Ehbp1, Ehhadh, Eid3, Elf3, Elmo1, Elmo3, Emp1, Enpp3, Entpd1, Entpd3, Entrep3, Eola1, Erich6, Etfbkmt, Etv1, Exoc4, Faim2, Fam111a, Fam13a, Fam149a, Fam169b, Fam186a, Fam222b, Fam3a, Fam83e, Fancd2os, Fastkd1, Fastkd2, Fbp2, Fbxo15, Fbxo16, Fbxw7, Fgr, Fis1, Fitm1, Fkbp10, Fkbp14, Fkbp7, Flad1, Flrt1, Flrt3, Fmr1nb, Fn3k, Fndc11, Foxh1, Foxs1, Frg2f1, Frrs1, Ftsj1, Fundc1, Fundc2, Fut1, G0s2, Gab3, Gale, Galm, Gap43, Gask1b, Gbp6, Gcdh, Gdap1l1, Gdf15, Gdf3, Gdf5, Gemin6, Ghdc, Gid8, Gimap9, Gipr, Gjb3, Gjb4, Gjb5, Glb1l2, Glra3, Gm1070, Gm1123, Gm128, Gmppa, Gng11, Gng2, Gngt2, Golph3l, Gosr1, Gpr143, Gprin3, Gpx2, Gpx8, Grb7, Gria3, Grik5, Grn, Gsta4, Gstm1, Gstm4, Gstp3, Gstt1, Gtf2h4, Gypa, H1f6, H2-DMa, Hapln3, Hdac6, Hdgfl1, Hesx1, Hfe, Hmg20a, Hmmr, Hnf1a, Hoga1, Hras, Hsd17b11, Hspa1l, Hspb6, Hspb8, Hyal1, Hydin, Idnk, Ifit2, Ifitm2, Ifitm3, Ift56, Iftap, Igbp1, Igsf23, Il15, Il23a, Inha, Inhbc, Inhbe, Inpp5j, Ints9, Ip6k2, Irag2, Irgm1, Irgm2, Itgb7, Itih5, Itm2a, Jade1, Jmjd8, Katnal2, Kcna4, Kcnd1, Kctd14, Kctd20, Kdm6b, Klc3, Klc4, Klhl5, Krt17, Krt222, Krt71, Krt72, Lama2, Lamb2, Lars1, Lat, Ldhd, Lgals12, Lhcgr, Lifr, Lima1, Lin28b, Lin52, Lipa, Liph, Lmod1, Lpar2, Lpar6, Lrp1, Lrrc2, Lrrc34, Lrrc74b, Lrrn4cl, Lsg1, Ly6g6d, Ly6g6e, Ly96, Lysmd1, Lysmd4, Mall, Mamdc2, Mbnl2, Mcts1, Mdh1b, Meak7, Med24, Megf10, Mettl15, Mfng, Mgst1, Mical1, Miox, Mlph, Mmachc, Morc2b, Mospd1, Mpi, Mpst, Mpv17, Mrgpre, Mrpl35, Mst1, Mt3, Mtcl3, Mterf2, Mthfr, Mtmr11, Mvp, Mybpc2, Nap1l2, Nat14, Nccrp1, Nckap5, Ndst1, Nectin4, Neil1, Nfe2, Nfkbid, Nhsl1, Nicn1, Nme5, Nme7, Nmral1, Nobox, Nol8, Nop10, Nosip, Npffr2, Npy4r, Nqo1, Nr5a2, Nrn1l, Nrsn2, Nrxn1, Nsun6, Nudt13, Nudt22, Nxpe4, Oas1b, Oas1c, Odad1, Ooep, Oplah, Oprm1, Or2c1, Osbpl7, Osgepl1, P2rx3, P2rx7, Pabir2, Padi4, Pafah2, Pak1, Pak6, Pank1, Patl2, Pbld1, Pbx1, Pbxip1, Pcbd1, Pclaf, Pcsk1, Pcyt1b, Pgam2, Pglyrp1, Phc1, Phkg2, Pierce1, Pir, Pkp3, Pla2g10, Pla2g12b, Pla2g2c, Plat, Plekhg1, Plekhg5, Plet1, Plin2, Plin3, Plpp7, Pm20d1, Pml, Pold4, Polr2k, Pon3, Pou5f1, Ppp1r42, Ppp2r3c, Ppp2r5c, Pramel12, Pramel13, Prcp, Prim1, Prpf31, Prr11, Prrc2a, Prss35, Prss39, Prss42, Prss8, Psd4, Psg16, Pter, Ptges, Ptprcap, Pus3, Pycard, Pycr1, Pyroxd2, Qprt, Rab13, Rab19, Rad51b, Rad54l, Rai14, Rasgrp4, Rassf6, Rbbp9, Rbm4, Rbm41, Rbms2, Rbp7, Rcn3, Rcor2, Rdh11, Rdh12, Recql5, Resp18, Rftn2, Rfx5, Rhbdl2, Rin1, Rin2, Riok2, Ripor1, Rln1, Rnf125, Rnf186, Rnf208, Rp2, Rpl10, Rpl19, Rttn, Ryr1, S100a1, S100a13, S1pr4, Sacs, Sap30bp, Sat2, Scarf1, Scml2, Scml4, Scn1a, Scn9a, Scnm1, Sema3a, Serinc4, Serpine1, Serping1, Serpini1, Setd1b, Sfxn3, Sh3bgr, Sh3bgrl, Sh3tc2, Sipa1, Slc11a1, Slc12a3, Slc12a6, Slc17a9, Slc22a18, Slc25a41, Slc2a10, Slc35g3, Slc37a4, Slc38a7, Slc44a2, Slc44a4, Slc4a10, Slc7a3, Slc9b1, Slc9b2, Smarcal1, Smim26, Smug1, Snx31, Spaca9, Sparc, Spef1, Sphkap, Spmip8, Spn, Spp1, Spred3, Spsb3, Srgap3, Srrm3, Sspn, Stat4, Stc1, Stoml1, Stpg1, Sulf1, Sumf2, Supt7l, Sv2a, Syn3, Synj2, Syt1, Syt3, Syt5, Sytl4, Tacr2, Tal2, Tbc1d22b, Tbkbp1, Tbx6, Tcaf1, Tceal1, Tceal8, Tcim, Tcl1, Tcn2, Tctn2, Tek, Tfpi, Tfpt, Tgfb1i1, Thbs3, Thrsp, Timm21, Timp1, Tjp3, Tkfc, Tlk2, Tlr2, Tlr3, Tmc4, Tmem106a, Tmem119, Tmem125, Tmem139, Tmem141, Tmem14a, Tmem154, Tmem184a, Tmem198b, Tmem242, Tmem256, Tmem45a, Tmem63c, Tmem67, Tmem69, Tmem82, Tnfaip6, Tnk1, Tomm40l, Tor1aip2, Tpcn2, Tpp1, Tppp3, Traf1, Traf3ip2, Trak1, Trap1a, Trappc13, Trappc14, Trim10, Trim16, Trim2, Trim29, Trim46, Trim54, Trim6, Trim63, Trmt10b, Trpa1, Trpv2, Tsnaxip1, Tspoap1, Ttc12, Ttc23, Ttll9, Tulp2, Tut1, Tvp23a, Txlnb, Ubash3a, Ube2d2b, Unc5cl, Upb1, Upk2, Upk3b, Usp49, Vps41, Vps50, Washc3, Wbp1l, Wdcp, Wdr12, Wdr24, Wdr38, Wdr83os, Wdr95, Wfdc2, Xkr6, Ypel4, Zbtb4, Zc3h12d, Zc3hc1, Zc4h2, Zcchc13, Zfp108, Zfp109, Zfp112, Zfp13, Zfp182, Zfp239, Zfp260, Zfp27, Zfp276, Zfp317, Zfp35, Zfp395, Zfp40, Zfp418, Zfp42, Zfp454, Zfp52, Zfp54, Zfp595, Zfp599, Zfp646, Zfp677, Zfp740, Zfp750, Zfp759, Zfp763, Zfp788, Zfp811, Zfp82, Zfp84, Zfp87, Zfp870, Zfp871, Zfp874a, Zfp879, Zfp93, Zfp940, Zfp941, Zfp952, Zfp953, Zfp958, Zfyve26, Zik1, Zkscan5, Zmat5, Zmynd8, Zp3, Zranb3, Zscan10, Zswim9

MIKKELSEN_ES_ICP_WITH_H3K4ME3_AND_H3K27ME3
Genes with intermediate-CpG-density promoters (ICP) bearing bivalent histone H3 methylation mark (H3K4me3 and H3K27me3) in embryonic stem cells (ES). Source: Table 4S: Class=ICP & ESC state=K4+K27.
138 genes: Osm, Kcnn3, Prss36, Islr, Kcnd2, Mfsd2b, Rflna, Cdhr4, Phyhip, Mchr1, Pdyn, Chst3, Etv2, Dsc3, Adamts16, Nol3, Tmem181b-ps, Susd4, Lama4, Gpnmb, Zfp354b, Rem2, Adarb2, Ptgfr, Myl7, Fibin, Rhoj, Prokr1, Pth2r, Tgfb3, Avpr1b, Adam33, Zfp608, Cox4i2, Tlr12, Sptssb, Opcml, Igf1, Pax5, Gpat2, Tnfrsf8, Scnn1a, Tssk3, Pde11a, Nr5a1, Extl1, Spink2, Tmem45b, Tspan11, Gucy1a1, Dkk1, Pvalb, Tlr5, Rapgef3, Grm3, Gas2l2, Tfpi2, Aqp2, Ptgs1, Pde1c, Tnfrsf13c, Cdkn2c, Ciita, Kcnj2, Tcam1, Ggt7, Myzap, Esrp1, Nol4, Fgf10, Hoxb13, Marchf1, Lefty1, H2-T3, Chodl, Loxl3, Cacng3, Npy2r, Coro1a, Tmem26, Ccer1, Psmb11, Edn2, Lta, Ido1, Col4a4, Slitrk1, Alox8, Ncan, Cnmd, Gnat1, Hspa12b, Meltf, Crabp2, Sult2b1, Best2, Cntnap1, Papln, Clec14a, Nrbp2, Tekt2, Abcc3, Mogat1, Slfn5, Apbb1ip, Islr2, Sgcd, Klhl1, Pcare, Brinp3, Lyl1, Rgs8, Gpr84, Epn3, Fxyd5, Col4a3, Piwil2, Col1a2, Mst1r, Sez6l2, Kcnj5, Pde8b, Pcdh20, Aqp6, Wnt8a, AI593442, Pak5, Ucp1, Ptn, Ccdc38, Vrtn, Pamr1, Fgl2, Npy1r, Cd44, Rnf207, Evpl, Tbata

MIKKELSEN_ES_LCP_WITH_H3K27ME3
Genes with low-CpG-density promoters bearing H3 trimethylation mark at K27 (H3K27me3) in embryonic stem cells (ES). Source: Table 4S: Class=LCP & ESC state=K27.
15 genes: Cacna1s, Car15, Chrm1, Crybb1, Gm45837, Htr3b, Il13, Kcnn1, Mrgprg, Myl2, Mylk2, Ppy, Saxo4, Sost, Trem2

MIKKELSEN_ES_LCP_WITH_H3K4ME3
Genes with low-CpG-density promoters (LCP) bearing histone H3 trimethylation mark at K4 (H3K4me3) in embryonic stem cells (ES). Source: Table 4S: Class=LCP & ESC state=K4.
147 genes: 2610528J11Rik, Cd68, Tspan32, Arhgap27, Aspdh, Hsd17b14, Bpifb5, Cyp2j6, Dab2ip, Arhgef11, Gimap5, Gulo, Fbxo39, Glrx, Doc2g, Mip, Aspg, Spon2, Itga2b, Treml2, Masp2, Aldh3b1, Rhbdf2, Susd2, Slc16a5, 2900026A02Rik, Arhgef19, Vwa5a, Klhdc7a, Nppb, 6820408C15Rik, Clstn3, 1700010I14Rik, Gpr20, Mmrn2, Ebi3, Fam25a, Exoc3l, F2, Tnfsf13, Slc39a4, Nlrc3, Dapk3, Sapcd1, F5, Acot11, Slc12a8, 4930451I11Rik, Serpinf1, Slc4a9, Cyp4f13, Angptl2, Cox7a1, Hacd4, Ggt6, Sipa1l3, Nxnl1, Glmp, Ccdc120, Tns2, Timp4, Tnks1bp1, Scn2b, Fbxw10, Styxl2, Ggnbp1, Septin1, Syne4, Cab39, Unc13d, Bnipl, Zmym2, Prtn3, Hvcn1, Mrgprf, Pinlyp, Pirt, Atp1a2, Grifin, Folr1, Cdk3, Rinl, Tmem268, P2rx6, Ccdc121, Mylpf, Pstpip1, Ankrd2, Nos3, Pipox, Apobr, Ifitm1, Robo4, Mab21l3, Phyhd1, Rab25, Lrcol1, Tbc1d10c, Muc1, Emp3, Zfp57, Rnf151, Fut2, Mrps21, Vwa3a, Art1, Soat2, Gpsm3, Ddr1, Hexim2, Tm4sf5, Cysrt1, Ecrg4, Cd79b, Sult5a1, Emilin1, Fgd4, Spi1, Gpr173, Spef2, Mgat4e, Igfals, Fgf1, Tapbpl, Cldn19, Oprk1, Nr0b2, Slc13a2, Htr3a, Eno3, Trim21, Notch4, Tmem248, Trex1, Art5, Prr15l, Nyap1, Tas1r1, Pklr, Il17re, Slc5a11, Selplg, Dnajb5, BC028528, Pmel, Kcnip3, Dlgap3

MIKKELSEN_ES_LCP_WITH_H3K4ME3_AND_H3K27ME3
Genes with low-CpG-density promoters (LCP) bearing the bivalent histone H3 trimethylation mark at K4 and K27 (H3K4me3 and H3K27me3) in embryonic stem cells (ES). Source: Table 4S: Class=LCP & ESC state=K4+k27.
7 genes: Btbd17, Cdh7, Fut7, Gal3st4, Slc16a8, Slc17a7, Stra6

MIKKELSEN_MEF_HCP_WITH_H3K27ME3
Genes with high-CpG-density promoters (HCP) bearing histone H3 trimethylation mark at K27 (H3K27me3) in MEF cells (embryonic fibroblast). Source: Table 4S: Class=HCP & MEF state=K27.
592 genes: Hand1, Pcnx2, Ncmap, Ttc22, Npy5r, Kcnh5, 4930447C04Rik, Acsl6, Ikzf3, Mpzl2, Scn5a, Fam163a, Ptf1a, Pfn3, Tlx1, Ucn, Cracr2b, Nags, Pax8, Kcnh8, Lhfpl4, Plekhg6, Calb2, Lamp5, Atp12a, Des, Foxl1, Barhl2, Ffar4, Atp1a3, Tmem150c, Cdcp1, Asic4, Wscd1, Khdc3, Chgb, Cabp7, Lbx2, Adra1a, Kcnc1, Kcnh1, Otop1, Sowaha, Lad1, Hoxb3, Cbln2, Tcf15, Doc2a, Kndc1, Cd70, Bmp8b, Hes2, Hmx2, Aqp3, Gjd2, Grin2a, Prdm8, Nrros, Hes3, Hrk, Scrt1, Tacr3, Tcf20, Wnt7a, Rasgrp2, Cimip2c, Bhlhe23, Celsr1, Rhcg, Slc26a5, Alox12b, Actl6b, Rbpjl, Dclk3, Kcnj10, Necab2, Lamc2, Shtn1, Gabra5, Vstm2b, Slc8a2, Dok7, Ccdc92b, Pou2f3, Brsk2, Kcnc3, Igfbpl1, Padi2, Lrrc3b, Hba-x, Tbx20, Sertm1, Calb1, Irs3, Crb3, Kl, Kcnb1, Olig2, Amn, Cacna1e, Syndig1l, Vsx2, Fam43b, Jph3, Ntrk3, Chrna3, Shh, Sall4, Trpm3, Ttyh1, Cpxm2, Myo5c, Gng13, Plk5, Slc7a10, Dscaml1, Lefty2, Tlx3, Nrxn2, Kcna7, Oprd1, Nkx6-2, Dnajc22, Zmat4, Nr2e1, Ky, Neurod2, Psd2, Reln, Gsx2, Themis2, Tmem91, Prkcz, Insm2, Insm1, Ttc9b, Car10, Dkkl1, Hcn1, Plin5, Hmx1, Gfra3, Six6, Lhfpl5, Dsg2, Lrat, Nr4a3, Pou3f2, Fgf11, Rap1gap2, Selenov, Cplx2, Ngb, Tafa3, Cplx1, Astn1, Hs3st2, Gp1bb, Tcerg1l, Wnt4, Cdh8, Zfp804a, Kcnj6, Sel1l3, Kcnv1, Kcnq3, Bhmt2, Elavl2, Spock1, Htra3, Igsf21, Luzp2, Kcnq2, Six3, Pou4f2, Adcyap1, Disp3, Marchf4, Crym, Nrg3, Dpys, Tmem114, Camk2b, Rbfox3, Lin28a, Fndc5, Pou4f3, Ajm1, Srcin1, Cnfn, Gpr4, Nkx6-1, Car4, Gfi1, Gad1, Chrnb2, Hes5, Slc13a3, Cpz, Fev, C1ql1, Foxa2, Scn3b, Ly6h, Svop, Tnni3, Cyp27b1, Tal1, Cpn1, Tekt4, Eef1a2, Nalf2, Pax7, Nell1, Pyy, Tmem181a, Tmem174, Rasgef1c, Slc5a5, Phox2a, Tfap2d, Cbln4, Rasef, Aatk, Grik3, Spag6, Hoxc13, Neurog3, Calcr, Abcc8, Srrm4, Fgfr4, Bsn, Mgat5b, Gprin1, Prom2, Alox12, Tmem59l, Paqr6, Dsc2, Krt83, Sorcs3, Slc9a3, Hoxd4, Dmgdh, Oxt, Dmrt3, Fezf2, Sox2, Scnn1b, Kcns2, Tmem215, Epha6, Olig1, Mfsd6l, Foxe3, Kif12, Olig3, Chga, Htr1a, Apoa5, Fcho1, Mcf2l, Lypd3, Chd5, Slitrk3, Vwc2, Syt7, Ghsr, Aqp5, Prss50, Insl3, Alox5, St8sia3, Mal, Unc5a, Marveld3, Large2, Aifm3, Oxtr, Neto1, Slc5a8, Irf6, Lhx3, Onecut3, Nkx2-5, Plpp4, Slc6a11, Nmu, Kcna5, Cwh43, Lhx5, Gsx1, Tmem229a, Jhy, Hrh1, Drd2, Kcna2, Mmp24, Tmem130, C1ql2, Crhr1, Tcte1, Ppp1r16b, Dnajc6, Cnnm1, Klhl14, Barx1, Myrip, Alx1, Grm1, Cyp24a1, Tnfrsf9, Galr1, Dmrtc2, Slc7a14, Ache, Cdx2, B3galt5, Gria2, Ferd3l, Slc35f3, Tfap2c, Nkx2-9, Sox1, Wnt3a, Slc32a1, Dpp10, Mmd2, Trh, Phactr3, Mpped1, Tmem179, Tfap2b, Wnt10a, Lamc3, Actn2, Slc34a2, Jag2, Ptprn2, Mmp9, Foxb1, Sptbn2, Grp, Tcf21, Cntn4, Elovl3, Cyp4f39, Dhh, Phox2b, Dmbx1, Bicdl1, Stk32b, Rfx4, Nxph1, Qrfpr, C1qtnf4, Atp8a2, Pou3f3, Cpne9, Rab37, Tacstd2, Neurog1, Grin2c, Atp2b2, Tmprss2, Kcnh7, Lingo3, Slit1, Cpne7, Foxn4, Pax1, Acp7, Rab11fip4, Sez6l, Foxd3, Epha8, Gpr12, Il10ra, Slc12a5, Dscam, Boll, Pou4f1, Otud7a, Slc6a5, Slc27a2, Fam163b, Ryr2, Sst, Tubb4a, Mos, Celf4, Fgf4, Crtac1, Cdk5r2, Fbp1, Otop3, Fbll1, Olfml2a, Cspg5, Skap1, Golga7b, Kcns1, Wnt7b, Slc6a1, Ecel1, A330008L17Rik, Cblc, Slc22a3, Lrfn5, Npas1, Sypl2, Sctr, Lsr, Paqr5, Plbd1, Rspo1, Neurod1, Slc45a1, Crh, Exoc3l2, Matn4, Phf24, Tdh, Barhl1, Dll3, Dcc, Irx4, Hoxb1, Htr4, Nrtn, Thbs4, Fgf12, Bcan, Rbmxl2, Apba2, Rspo4, Rundc3a, Kcnq1, Slc16a11, Sct, Diras1, Vax1, Ikzf1, Lrtm2, Acan, Adra2c, Cacna2d2, Wnt9b, Acaa1b, Grid1, Pnmt, Slco4c1, Pik3cd, Iqsec3, Ptgdr, Skor1, Dmrt1, Rax, Slc5a1, Dlgap2, Sfrp5, Slc18a2, Aard, Adgrb1, Ppm1n, Slc15a1, Ntm, Dleu7, Snap25, Onecut2, Grk3, Adam11, Myod1, Phactr1, Prmt8, Csmd1, Cimap1b, Ephx3, Gpr26, Vsx1, Slc6a7, Sstr5, Nkx1-2, Ap1m2, Crhbp, Emx1, Scn8a, Tbx21, Ntsr1, Lmx1a, Fgf3, Prrt1, Grhl3, Cdh20, Degs2, Rapgef4, Rimkla, Gjb6, Tulp1, Dbx1, Tfap2e, Kcnd3, Lrrc26, Slc46a2, Ppp2r2c, Cldn6, Foxg1, She, Nkx2-1, Stmn3, Prdm14, Slc30a2, Kdf1, Snhg11, Elfn2, Scube1, Adgrb3, Cldn4, Prrt3, Slc47a1, Ugt8a, Kcnt1, Sox18, Srd5a2, Chrna4, Amer3, Slc6a2, Nkx2-3, Tnxb, Kcnip1, Tacr1, Cdx1, Pacsin1, Psd, T, Avp, Sgsm1, Atp8b3, Nphs2, Lbx1, Lypd4, Grhl2, Grin3b, Slc17a6, Sprn, Uncx, Gata5, Fstl4, Cartpt, Rasal1, Cd164l2, Sncb, Lrrc9, Chat, Prlr, Ihh, Gabrg3, Scgn, Znrf4, Mtarc1, Syt10, Pdx1, Galnt6, Cckbr, Gal, Otp, Shisa6, Mast1, Cadm3, Slc6a20a, Foxd4, Nhlh2, Emilin3, Tmem171, Gstt2, Nkx2-2, Doc2b, Glp1r, Fgf14, Mapk8ip2, Fgf17, Vstm2a, Ptprt, Cntn2, Alox15, Prr36, Hrh2, Alk, Pcdh8, Lgi2, Fgf20

MIKKELSEN_MEF_HCP_WITH_H3_UNMETHYLATED
Genes with high-CpG-density promoters (HCP) with unmethylated histone H3 in MEF cells (embryonic fibroblast). Source: Table 4S: Class=HCP & MEF state=None.
245 genes: Sohlh2, Gabrq, Slc2a5, Chst5, Spire1, Lkaaear1, Speg, 1700067K01Rik, Ldhal6b, Edn3, Slc35f4, Zfta, Ccdc83, 1700018B24Rik, Pcdha3, B3gnt8, Clvs2, Nxph2, Lypd2, Pramel1, Dnd1, Dmc1, Camkk2, Map7d2, D1Pas1, Slc2a9, Plce1, Sycp3, Magix, Pcdhb21, Nos1, Rab9b, Marveld2, Deup1, Ccin, Rcvrn, Plcxd1, Spmap1, Ptgir, Arx, Nherf4, Fgf6, 4921504E06Rik, Hoxa3, Mtnr1a, Prss44, Sap25, Ltb4r1, Apoc1, Cacng2, Irs4, Adam1a, Bcl2l10, Acrbp, Fstl5, Bhlha15, Spesp1, Asphd2, Spag6, Sox3, Pcdha2, Pcsk1n, Rbp3, Klk10, Rho, Cdx4, Hmgcll1, Myh14, Epha1, Pcdha7, Spag16, Papolb, Tnfsf13b, Actl7b, Pcdhb4, Slc25a31, Lag3, Rec8, Kcnv2, Mael, Tex11, Jak3, Ptpn6, Brdt, Scg3, Gigyf1, 4930524B15Rik, Ldoc1, Lgi3, Tm6sf2, Hsf5, Gtf2a1l, Pcdhb10, Henmt1, Slc15a3, 1700020N01Rik, Trpc3, Htr2c, Il12rb2, Vsir, Tktl2, Gpr50, Fscn2, Synpr, Kcne5, Stra8, Far2, Nr0b1, Pcdha5, Dmrtc1a, Krt26, Gnmt, Pcdha8, Pcdha11, Krt2, Pou3f4, Tex12, Dpp6, Gpr101, Rnf225, 1700102P08Rik, Tektip1, Bahcc1, Il1rapl2, Cntnap2, Pcdhac1, Prss45, Pcdha4, Ddx4, Msh4, Chad, Vwa1, Rnf17, Necab1, Tex19.1, Pcdha9, Tmc8, Adamtsl1, Ccdc185, Hspb3, Dnajb8, Piwil1, Krt85, Sycp2, Sstr2, Sycp1, Scg5, Chrm4, Gfap, Pcdha6, Camk2a, Kcnj11, Mgat4d, Abhd16b, Zfp385a, Sec1, Krt4, Pcdhb1, Nsd1, Rnf138rt1, Npas4, Dpep3, Tbx22, Ildr1, Dlgap1, Nscme3l, Rbm28, Ezhip, Cnga4, Asz1, Syp, Gdap1, Olfm3, Plvap, Dhdh, Gpr182, Pcdha10, Thsd7b, Sh3d19, Pabpc6, Adam1b, Pcdhb15, Pcdha12, Tssk2, L1td1, Naa11, Il20rb, Tex13b, Tnfaip8l2, Arhgap4, Pcdhb20, Zfp516, Clvs1, Riiad1, Ces5a, Gsn, Trpm1, Pdha2, Pcdha1, Gpr158, Hormad2, Tle6, Fgf22, Basp1, Ccdc110, Adam32, Fxyd2, Tdrd1, Cnih2, Drosha, Krt27, Tex101, Dusp13b, Omp, Sox15, Igsf1, Ly6k, Crybb3, Zdhhc25, Htr5a, Spag8, Glra1, Krt18, Mycs, Taf7l, Trpm6, Nlgn2, Npb, Col9a3, Plaat1, Wbp2nl, Rhbdl1, Bex2, Nrsn1, Eppk1, Them7, Bex4, Chrdl1, Rph3a, Slitrk4, Pcdhb18, Fam178b, Slc26a8, Cryga, Rbfox1

MIKKELSEN_NPC_HCP_WITH_H3K27ME3
Genes with high-CpG-density promoters (HCP) bearing histone H3 trimethylation mark at K27 (H3K27me3) in neural progenitor cells (NPC). Source: Table 4S: Class=HCP & NPC state=K27.
347 genes: Ltbp2, Bmp6, Hoxc10, Oprd1, Cldn7, Cckbr, Htr1a, Ppm1n, Pitpnm3, Vdr, Col15a1, Car10, Jag2, Kcnk3, Ffar4, Fam89a, Wnt9b, Evx2, Ptf1a, Hpcal4, Cnnm1, Cbln4, Nlrp6, Tbx21, Hoxa13, Bnc2, Six6, Jph3, Hoxd9, Nalf2, Htr7, Sp8, Slc17a6, Cpne5, Plxdc1, Trp73, Serinc2, Gjb2, Iqsec3, Hoxc6, Ppp2r2c, Tfap2d, Cyp2s1, Lad1, D930020B18Rik, Hs3st6, Hoxd11, Crtac1, Tmem132e, Hr, Dmrt1, Foxb2, Flt3, Srcin1, Hoxb9, Ly6h, Phf24, Rbfox3, Sim1, Jhy, Cplx1, Lsr, Abcg1, Scn4b, Foxe3, Vsx1, Hrh3, Irf5, Pth1r, Gfi1, Gabra5, Cyp26a1, Kcns2, Kcnq2, Sgpp2, Pou2f3, Lrat, Snhg11, Emx1, Galr3, Tmem150c, Zfp536, Grm7, Neurod2, Hoxa9, Prkcz, Rxrg, Slc30a3, Pax3, Nfatc2, Vat1l, Mal2, Hoxc9, Rab11fip4, Tcerg1l, Mesp1, Sfrp1, Sowahb, Igsf21, Slc6a20a, Ccdc92b, Mast1, AI661453, Crhr1, Wnt4, Pdx1, Tdrp, Syne3, Kcnq1, Neurog3, Pax1, Pax7, Pgbd5, Otop1, Rspo1, Shisa6, Degs2, Cimip3, Prxl2b, Car7, Dpp10, Tlx1, Mpped1, Cobl, Atp12a, C1ql2, Npas1, Utf1, Fezf2, Ankrd63, Sigirr, C1ql1, Nkx6-1, Cabp7, Fev, Rtn4r, Fibcd1, Nkx2-1, Cdh1, Foxl1, Ucn, Tmem130, Hoxb3, Cxcl14, Grin1, Tnfrsf1b, Bhlhe23, Cacna2d2, Chrna4, Cadm3, Colec12, Igf2bp1, Lrfn5, Igf2, Epha8, Alk, Kctd8, Trpc6, Rab37, Bmp4, Uncx, Npr3, Scnn1g, Wnt3a, Msc, Nxph2, Tfap2b, Llgl2, Pou4f2, Ikzf3, Gpr37, Nell1, Nkx2-3, Plk5, Vgll2, Hoxb2, Gabrg3, Drd2, Ihh, Spint1, Nptxr, Fstl4, Cdx2, Dmrt2, Pou4f3, Stmn2, Sfrp5, Penk, Scn5a, Galnt13, Gjd2, Bnc1, Slc7a14, Hoxb1, Tmem163, Mixl1, Amigo2, Kcnk6, Dlx3, Eif4e3, Hecw1, Wnt1, Foxn4, Adgrb1, Cdh8, Ryr2, Slit2, Col13a1, Cntn2, Evx1, T, Mal, Lmx1a, Rasgef1c, Ghsr, Pappa, Lrrc26, Slco4c1, Hcn2, Pdgfb, Hoxb8, C1qtnf4, Lipg, Slc9a2, Rprml, Lhx5, Lin28a, Igfbpl1, Grik3, Stbd1, Gata5, Tbx3, Fam163b, Hoxc8, Hoxa11, Lemd1, Tmem151a, Ecel1, Fam167a, Slc38a4, Hoxb7, B3gnt7, Syt12, Tlx3, Isl1, Vwa2, Dmrt3, Fgf14, Ralyl, Vax1, Fgf3, Stac2, Dock8, Tfap2c, Prok2, Atp2b2, Snai3, Ajm1, S1pr5, Aldh1a2, Npas2, Dmbx1, Rap1gap2, Skor1, Scube1, Celsr1, Skap1, Hcn1, Sult4a1, Prdm16, Pgr, Tcf15, Ovol1, Scrt1, Kcns3, Prph, Foxg1, Fbll1, Eva1a, Clstn2, Cpz, Il11, Bcl11a, Hes2, Ovol2, Lhx8, Fgf4, Rab11fip1, Fam43b, Alx1, Hoxd10, Gpr27, Foxd3, Slc22a3, Lbx1, Hoxb4, Syt2, Prokr2, Sorcs3, Hcrtr1, Calcr, Hck, Dbx1, Col14a1, Slc6a3, Slc12a5, Grin2b, Sox18, Cryba2, Gsx2, Ripk4, Sptbn2, B4galnt2, Alx3, Kcnh1, Slc6a17, Ptprt, St8sia3, Phlda2, Kcna7, Ptprn, Dlgap2, Hoxc13, Slc6a5, Crb3, Dscaml1, Onecut3, Dact2, Map3k21, Ikzf1, Pyy, Gsx1, Cartpt, Otp, Hoxb5, Adra2c, Sim2, Sall4, Chat, St8sia6, Nefh, Tnfrsf11a, Tmem91, A330008L17Rik, Vipr1, Pitx1, Wnt10a

MIKKELSEN_NPC_HCP_WITH_H3K4ME3_AND_H3K27ME3
Genes with high-CpG-density promoters (HCP) bearing the bivalent histone H3 trimethylation mark at K4 and K27 (H3K4me3 and H3K27me3) in neural progenitor cells (NPC). Source: Table 4S: Class=HCP & NPC state=K4+K27.
210 genes: Smoc2, Foxf2, Jph1, Kdelr3, Plxna4, Vgf, Hoxc5, Slc30a10, Hmx2, Gdnf, Kndc1, Cxcr4, Plag1, Mfsd4a, Spire2, Tuba4a, Elfn1, Six2, Hoxd1, Wnt9a, Tacr1, Ap3b2, Cdkn1a, Map3k9, Egr4, Gata6, Pltp, Mmp24, Smad6, Chrna5, Ccdc85a, Adora1, Fam78a, Rspo2, Sfi1, D430041D05Rik, Sntb1, Pcdh8, Adra2b, Neurog1, Foxd4, Nppc, Csmd1, Tmem181a, Mapk8ip2, Cdh11, Podn, Rgs9bp, Gng8, Bhlhe22, Efcc1, Unc5a, St8sia2, Zfp296, Pcsk2, Tmtc4, Kcnk1, Ak5, Sox1, Bmp8a, Bik, Cxcl12, Rgs6, Nxph4, Slc35d3, Hmx1, Igf2bp2, Emb, Nrarp, Cldn23, Ngfr, C2cd4b, Erbb3, Ocln, Nog, Hs3st3a1, Arg2, Fgf15, Chst8, Kcnma1, Wnt6, Hoxd13, Sh3rf3, Crh, Adora2b, Hrk, Ptger4, Atoh1, Mnx1, Ndrg1, Adamts8, Fgf5, Col27a1, Tub, Cdh22, Foxc2, Tfap2a, Dll4, Trnp1, Rasgrf1, Stk32c, Ccno, Kcna3, Ascl2, Ptpn5, Pth2, Fbxo43, Gja3, Bmi1, Esrrb, Eomes, Cpeb1, Myrip, Frmd5, Kcnj4, Ptgfrn, Bicdl1, Cds1, Kif5c, Ptpru, Atp7b, Msx2, Rasgef1b, Lama1, Slc24a4, Sema7a, Galnt14, Vstm2b, Slc35f2, Gpc5, Fgf11, Ina, Gabra4, Fli1, Satb1, Nxph3, Aff3, Casz1, Synm, Nefm, Baiap2l1, Celsr3, Ica1l, Prmt8, Tead4, Bmf, Nmnat2, Paqr9, Adamts2, Xkr5, Kcnh3, Slc24a2, Nefl, Tgfb1, A4galt, Kcnk12, Foxq1, Psmb9, Insm2, Kcnc4, Cdk5r2, Kcna1, Gpr88, Acan, Wnt11, P4ha2, Flt1, Tspan18, Stx3, Gch1, Ptger3, Slc40a1, Adrb3, Tenm4, Neurog2, Fgf9, Gnal, Gad1, Ret, Egflam, Rab20, Disp3, Hoxc4, Camkk1, Amer3, Coch, Slc6a15, Ablim2, Prdm6, Klhdc8a, Gpr45, Gpat3, Wnk2, Ahnak, Ptprn2, Foxf1, Gchfr, Oaf, Cbln1, Reln, Ankrd33b, Slc26a4, Foxb1, Rassf5, Shh, Plekhg3, Cdhr1, Gprc5c, Ntng1, Itga3

MIKKELSEN_NPC_ICP_WITH_H3K27ME3
Genes with intermediate-CpG-density promoters (ICP) bearing histone H3 trimethylation mark at K27 (H3K27me3) in neural progenitor cells (NPC). Source: Table 4S: Class=ICP & NPC state=K27.
13 genes: Fxyd7, Pou2af1, Cfap65, Mlph, Ttll6, Matn1, Lin28b, Hoxb13, Rgs8, H2-T3, Esrp1, Pvalb, Islr2

MIKKELSEN_NPC_ICP_WITH_H3K4ME3
Genes with intermediate-CpG-density promoters (ICP) bearing histone H3 trimethylation mark at K4 (H3K4me3) in neural progenitor cells (NPC). Source: Table 4S: Class=ICP & NPC state=K4.
468 genes: Cd99l2, Zik1, Aadat, Acy1, Adamts12, Prr11, Etv1, Tpp1, Mapk10, Aloxe3, Tctn2, Fbxo16, Zc3hc1, Hmmr, Tbc1d22b, AI429214, Angpt2, Nmral1, Fbxw7, Txlnb, Sparc, B3galt2, Lamb2, Pde1a, Ghdc, Tcn2, Pter, Inha, A430033K04Rik, Rin2, Zfp763, Wdcp, Dtna, Supt7l, Fam222b, Lysmd1, Recql5, Zfp870, Mbnl2, Tmem67, Cntn6, Dgkb, Adal, Ddr2, Cdkn2c, Mettl15, Rbms2, Vps50, Osgepl1, Slc38a7, Mrpl35, Rbbp9, Kif14, Kcna4, Zfp595, Zfp85, Ctnnd1, Klc4, Zbtb18, Itm2a, Tsnaxip1, Frg2f1, Mpst, Riok2, Fis1, Zfp354b, Nme7, Nif3l1, Cstpp1, Trappc14, Pycr1, Col4a5, Polr2k, Rab13, Tomm40l, Spsb3, Dnai3, Dennd2b, Trmt10b, Smarcal1, Zfp82, A2m, Dnali1, Pus3, Cd274, Gstm1, Nol8, Slc12a6, Mgst1, Clec2d, Vps41, Adamts6, Tfpt, Grm3, Rbm4, Tmem14a, Ypel4, Coro1a, Alkbh8, Slc9a9, Idnk, Dynlt3, Wdr38, Ak1, Bak1, Serinc4, Golph3l, Col1a1, Kcnj2, Pafah2, Sema3a, Ikzf2, Tgfb3, Gale, Bmerb1, Mcts1, Apobec3, Add3, Zswim2, Actn3, Fam3a, Tmem69, Rcor2, Slitrk6, Sfxn3, Tcaf1, Bpgm, Wdr83os, Fundc2, Zfp952, Pclaf, Nckap5, Ccdc39, Fkbp7, Mpi, Hdac9, Dync2li1, Frrs1, Akap7, Scrg1, Cyb5r2, Gmppa, Slc37a4, Pld1, Scnm1, 4833420G17Rik, Lsg1, Ttll9, Gstm7, Nsun6, Slc15a2, Zmat5, Zfp953, Pcdh9, Car3, Zfp40, Stc1, Sipa1, Erich6, Lix1, Med24, Plin2, Bivm, Gemin6, Fbp2, Cc2d2a, Cald1, Mmachc, Zfp260, Cwf19l2, Syn3, Ift56, Atosa, Sat2, Zc4h2, Osbpl7, Synj2, Smug1, Ctso, Mrgpre, Rad51b, Lrp1, Ppp2r5c, Nxpe4, Nosip, Chac2, BC025920, Pold4, Ctns, Nicn1, Zfp27, Abca9, Kcnd2, Pml, Hspb6, Ech1, Rhoj, Tmem242, Klhl5, Pabir2, Prrc2a, Susd4, Hyal1, Hspa1l, Zranb3, Lima1, Fam111a, Fundc1, Lrrn3, Gabrg1, Igbp1, Kctd20, Asb7, Zfp112, Atp6v1g2, Gpx8, Abcd2, Abca8b, Hdac6, Rem2, Tor1aip2, Hsd17b11, Nop10, Gng2, Cbln3, Capn1, Bche, Etfbkmt, Irgm1, P2rx7, Mrtfb, Actr6, Hras, Zfp54, Zfp418, Rpl19, Mt3, Megf10, Dynlrb2, Zswim9, Vgll4, Meak7, Rdh11, Lrrtm3, Cox6a2, Iftap, Lars1, Pcdhb5, Sumf2, Nol4, Atp5mc1, Pcyt1b, Frmd4a, Ppp2r3c, Atp13a4, Pcdhb16, Lrrtm2, Ncan, Gosr1, Wdr24, Chm, Tjp3, Grn, Trim16, Tmem256, Loxl3, Flrt3, Rttn, Dclre1a, Fkbp14, Gcdh, Nudt13, Rapgef3, Srpk2, Extl1, Pramel12, Nudt22, Srgap3, Neil1, Zfp108, Cpt1c, Kdm6b, Mdh1b, Katnal2, Atxn7l1, Phkg2, Dglucy, Ifitm2, Slitrk1, Tcim, Cdhr4, Zfp874a, Kctd12b, Eola1, Zfp109, Zfp84, D6Wsu163e, S100b, Fastkd1, Mtcl3, Fam13a, Blzf1, Ccdc93, Drc3, 2810408A11Rik, Brsk1, Cavin2, Mospd1, Cdh10, Tbkbp1, Tmem100, Ank2, Sh3bgrl, Rbm41, Ints9, Alg3, Zfp35, Fndc11, Lpar4, Prcp, Ehbp1, Grik5, Zfp788, Vcam1, Zeb2, Tlr2, Prpf31, Pcdhb2, Agpat4, Wbp1l, Pde4b, Angpt1, Tpcn2, Nrxn1, Hmg20a, Ccdc141, Dlg4, Ppargc1a, Zfp958, Apool, Dnajc12, Zfp317, Ifit2, Cfap52, Rai14, Sox5, Dnase1l1, Slc26a7, Washc3, Nqo1, Ccdc77, Armh4, Pank1, Zfp454, Gtf2h4, Rad54l, Usp49, Smim26, Pbx1, Chrnb4, Akr1b10, Decr2, Gper1, Zkscan5, Atg4a, Cpeb4, Zfyve26, Clic1, Prim1, Tmem198b, Mterf2, Zmynd8, Trappc13, Slc7a11, Zfp93, Asb15, Zfp646, Sparcl1, Gpr183, Syt1, Ccdc28b, Gpm6a, Pde1c, Rp2, Rftn2, Rbms3, Tspan11, Gab3, Cnpy4, Arhgap18, B230217C12Rik, Camk1, Adamts4, Ly96, Ifi44l, Lipa, Bbs1, Zfp940, Entpd1, Plpp7, Tlk2, Flad1, Timm21, Zfp87, Dpp7, Zfp182, Zfp239, Zfp608, Wdr12, Clcn5, Serpini1, Bcl2l2, Gap43, Lysmd4, H1f6, Rpl10, Trim46, Entrep3, Zfp759, Fastkd2, Tceal8, Zfp276, Tut1, Exoc4, Adcy6, Rufy3, Zfp871, Cntnap1, Creb5, Akr1e1, Adhfe1, Pbxip1, Fas, Sspn, Tkfc, Tnfaip6, Lpar6, Ctu1, Dnajc4, Nav3, Aldoc, G0s2, Emp1, Mpv17, Ftsj1, Sap30bp, Rfx5, Thbs3, Trak1, Axl, Lrrc4c, Dusp19, Plat, Dclre1c, Csrnp3, Aox1, Spred3, Ttc23, Arhgef9, Stoml1, Ptn, Acsbg1, Lrrc4b, Lin52, Cd44, Syt3, Ndp, Tmem35a

MIKKELSEN_NPC_LCP_WITH_H3K4ME3
Genes with low-CpG-density promoters (LCP) bearing histone H3 trimethylation mark at K4 (H3K4me3) in neural progenitor cells (NPC). Source: Table 4S: Class=LCP & NPC state=K4.
60 genes: Pipox, Tmem176a, Gpsm3, Ddr1, Akna, Fabp7, Fgf1, Kif1c, Arhgef11, Cab39, Mrps21, 6820408C15Rik, Styxl2, Ecm2, Tgm5, Ptgds, Plppr2, Mlc1, Dhrs7c, Glmp, Ampd3, Tns2, Cyp4f13, Zmym2, Iqub, Vwa5a, Mmp1b, Gpr173, Sardh, Fgd4, Gbp2, Cp, Kcnip3, Tmem248, Ggnbp1, Akt3, Gal3st4, Glrx, D5Ertd579e, Trim21, Casp12, Gpd1, Agt, Rdh5, Slc25a18, Cyp2j6, Plcd4, Pinlyp, Trex1, Camk1g, Zscan2, BC028528, Emilin1, Serpinb8, Btbd17, Timp4, Masp1, Sec16b, Ecrg4, Dapk3

MIKKELSEN_NPC_WITH_LCP_H3K27ME3
Genes with low-CpG-density promoters (LCP) bearing histone H3 trimethylation mark at K27 in neural progenitor cells (NPC). Source: Table 4S: Class=LCP & NPC state=K27.
10 genes: Adgre4, Blk, Ccm2l, Ccn5, Cstdc2, Cysrt1, Gsdma2, Krt77, Prelp, Rp1
